Organism: Mus musculus
Source: Mouse Genome Informatics, Mammalian Phenotype annotations of single-gene genotypes

Genes whose perturbation gives this phenotype (4):
- Lrp6 (low density lipoprotein receptor-related protein 6): Lrp6<Gt(Ex187)Byg>/Lrp6<Gt(Ex187)Byg> PMID:11029008
- Fgfr2 (fibroblast growth factor receptor 2): Fgfr2<m1Sgg>/Fgfr2<m1Sgg> PMID:20503384
- Gpr161 (G protein-coupled receptor 161): Gpr161<tm1Lex>/Gpr161<tm1Lex> PMID:23332756
- Trp63 (transformation related protein 63): Trp63<tm1Fmc>/Trp63<tm1Fmc> PMID:10227294; Trp63<tm2Brd>/Trp63<tm2Brd> PMID:10227293; Trp63<tm1Brd>/Trp63<tm1Brd> PMID:10227293

Phenotype: absent apical ectodermal ridge
missing the multilayered ectodermal region at the tip of a limb bud necessary for the proper development of the underlying mesenchyme
Identifier: MP:0001677
Synonyms: absence of apical ectodermal ridge; absent AER
Parent terms: is a abnormal apical ectodermal ridge morphology
